Organism: Candida albicans SC5314
Source: Gene Ontology annotations
Aspect: biological process
Evidence codes: IBA biological aspect of ancestor

Genes annotated directly: involved in, IBA (4):
- NUP82 (linker nucleoporin)
- CRM1 (exportin)
- LTV1 (Ltv1p)
- CAALFM_C104040CA (RNA-binding RNA processing protein)

GO term: ribosomal small subunit export from nucleus
The directed movement of a ribosomal small subunit from the nucleus into the cytoplasm.
Identifier: GO:0000056
Synonyms: ribosomal small subunit export from cell nucleus; ribosomal small subunit export out of nucleus; ribosomal small subunit transport from nucleus to cytoplasm; ribosomal small subunit-nucleus export
Parent terms: is a ribosomal subunit export from nucleus
